Organism: Homo sapiens
Source: ChEA3 tissue library, lung
Content: genes co-expressed with the factor in samples of this tissue

Co-expressed genes (300):
AC145212.1, RBM15, WDR70, AC005307.3, PITX3, RP11-49P4.7, DDX12P, RP11-474G23.1, OR10AE3P, RRP7BP, CALR3, EXOSC3, RPS6KB2, RP11-109L13.5, CTB-60B18.22, ST7L, RBM39, RTEL1, PIBF1, CGAS, RP11-33B1.1, HAPLN2, CTD-2139B15.1, KIF4B, H3C8,
DAP3, ZNRF2P3, H2BC13, GPHN, AF131216.1, FAM117A, DHX37, AURKB, RP5-862P8.3, RP11-96L14.8, H2AC11, PMS2P4, KCNK15, USP39, RCC1, ATXN7L2, PTCD3, H2AC3P, VSIG8, AC006486.9, EMG1, RMND1, RBM19, MECR, MAP3K14,
WDR4, RNGTT, ZNF586, H2AC10P, CCDC142, LRPPRC, OR8B9P, PANK4, CT62, RP11-475E11.9, TRMT11, TEKT4P2, KHDC4, ABCC11, VAX2, PMS2P1, ACAD9, UNCX, H4C3, AC018712.2, BOLA2P1, ZNF786, AC006538.4, GBX2, ADGRF3,
RP1-169K13.3, MNAT1, H2BC7, SRBD1, AC141586.5, RP11-1021N1.1, TAF13, PHOSPHO2, DDX27, HJURP, RAD51AP1, NOP58, H2BC15, C19orf81, H2BC4, RP11-209A2.1, MAGOHB, IGHMBP2, AJM1, BRME1, CTB-14A14.2, TGIF1, KLF2P3, GARIN5A, ITFG2,
PRKDC, CTNNBL1, AC004987.10, NUP35, RP11-77K12.1, PSMD1, KCTD13, UFSP1, ZCCHC7, GAPDH, GJB7, DNAAF19, SYCP2L, PPAN, PEX14, SLC45A1, TROAP, TMEM217, CTPS1, DAMA-236L13.20, BORCS5, MRPS30, SLC7A5P1, ANKRD39, TIGAR,
CRH, ARHGEF39, CCR10, CEP128, ZNF767P, CHTF18, PRPF18, POLR1E, ANKRD63, MEOX1, TOE1, PRPF38B, CDCA3, IQGAP1, H4C16, NAGS, FIGNL2, KATNA1, HNRNPLL, RP11-277P12.6, ADRA2C, HNRNPC, C2orf69, TCHH, MATN1,
RAD1, ANGPTL6, RNF216, LNP1, AC104532.2, RP11-53M11.5, UNC93B4, NSRP1, AFG2A, MYBBP1A, ALG8, CCDC137, TPM3, AL121578.7, THUMPD2, PMS2, ID3, TRMT10C, RARRES2P11, GPR19, SACK1D, IGF2BP3, BRAP, HCG4P5, EML4,
CLNS1A, PAX3, SINHCAF, RFC5, TRPC4AP, SLC4A7, PDSS1, HOXD11, SRRM1, RP11-977G19.10, RP11-849H4.2, AURKA, C5orf34, WT1, ZNF775, CCDC140, PMF1-BGLAP, CNOT4, ALKBH1, CKS1B, GOSR2, MTF2, FBXO47, IFT80, NUP88,
NOP2, PTPN1, DNAJC11, SEMA4D, CROCCP2, H4C5, RP11-140C5.3, MELK, WRAP53, TAF2, USP36, XXBAC-BPG246D15.9, PUS7, CPNE1, CROCCP4, FZR1, HCRT, RRM2, RP5-874C20.8, DUSP11, DNAJA1, RBM14-RBM4, DIAPH3, RP11-196G11.1, DBF4B,
CDCA2, CLPB, TRAIP, NUP43, RP11-262H14.5, UBE2C, INO80B, SART3, RAB28, SDHAF4, RP1-34B20.21, THADA, DNAAF2, DCUN1D4, RAD54L, RP11-446E24.4, SNRNP27, DDX31, TFAP2A, NPHP3-ACAD11, H4C8, RP1-313L4.4, DCP1B, AL358852.1, TFAP2C,
COX10, FLAD1, FAM86GP, METTL1, CAMKMT, NOS2P1, SRSF7, SPAG4, RHEBL1, KLF14, FANCA, RP11-613H2.3, LEKR1, ARL14, DDX20, CTC-512J12.6, RPS15, CDC6, TMEM134, FIP1L1, DDN, HCG4P7, HNRNPA2B1, CPNE8, SMG5,
MYPN, TFPI2, C1orf122, PAXX, PPOX, NCOR1, RFC3, FAM222B, RP3-449O17.1, MARCHF7, GDF9, ACTR3B, WWOX, RP11-934B9.3, RP11-22B23.1, USP21, CH17-270A2.2, PPIG, ARMH4, CTD-2583A14.10, PUS1, CTD-3105H18.16, CCDC61, LUC7L2, SPMAP2L

Transcription factor: PHF20 (PHD finger protein 20)
